# CAGAGCA

Organism: Homo sapiens
Source: miEAA, miRBase Seed family mature

microRNAs (1):
hsa-miR-6501-3p
